# 15486232-Table1

Organism: Homo sapiens
Source: Harmonizome dataset GeneSigDB Published Gene Signatures
Set type: PubMedID
Association: gene-PubMedID associations by PubMedID of publication reporting gene signature
Measurement: association by data aggregation

Genes (53):
CDC42SE1 AVPI1 CYP19A1 CREM SLC7A8 EIF5A CALR CTBP1 CHMP1B TUBA4A IGFBP1 NPC1 PTP4A1 NKX3-1 ZNF331 B4GALT1 CCDC85B HOXA5 RPS10 GAB2 CRISPLD2 AQP3 RPS20 FOSB CASP9
BCL3 NPY1R H3-3B RPS11 RAB20 ELL2 GPRC5C STC1 KCNJ13 INHBA TM4SF1 GNAL CD55 ZEB1 CD200 ID2 IL11 RPL37A TLE3 ING1 DDIT4 GATA4 KLF4 RPL38 CTTN
CALM1 NR4A3 NR4A2

Study: PMID:15486232
Link: http://genesigdb.org/genesigdb/signaturedetail.jsp?signatureId=15486232-Table1
